# AP-4 adaptor complex (GO:0030124)

Organism: Homo sapiens
Source: miEAA, GO Annotations indirect mature

microRNAs (27):
- hsa-miR-148b-3p
- hsa-miR-15b-5p
- hsa-miR-2116-3p
- hsa-miR-215-3p
- hsa-miR-23b-3p
- hsa-miR-331-5p
- hsa-miR-3650
- hsa-miR-378a-5p
- hsa-miR-3936
- hsa-miR-4259
- hsa-miR-4318
- hsa-miR-4649-5p
- hsa-miR-4693-5p
- hsa-miR-4703-3p
- hsa-miR-4711-3p
- hsa-miR-4713-5p
- hsa-miR-4715-5p
- hsa-miR-5008-3p
- hsa-miR-5010-3p
- hsa-miR-6509-5p
- hsa-miR-6729-5p
- hsa-miR-6737-3p
- hsa-miR-6773-3p
- hsa-miR-7157-3p
- hsa-miR-759
- hsa-miR-892a
- hsa-miR-922
